Lamina reticularis
Homo sapiens, Enrichr library Jensen COMPARTMENTS

Set type: proteins located in a subcellular compartment
Resource: http://compartments.jensenlab.org/

Genes (29):
- MYLK (myosin light chain kinase)
- FGF13 (fibroblast growth factor 13)
- IL5 (interleukin 5)
- TNC (tenascin C)
- DAG1 (dystroglycan 1)
- RNASE3 (ribonuclease A family member 3)
- FGF10 (fibroblast growth factor 10)
- TGFB2 (transforming growth factor beta 2)
- MMP3 (matrix metallopeptidase 3)
- HSPG2 (heparan sulfate proteoglycan 2)
- IGF1 (insulin like growth factor 1)
- SMC3 (structural maintenance of chromosomes 3)
- FGF2 (fibroblast growth factor 2)
- CXCL10 (C-X-C motif chemokine ligand 10)
- IL13 (interleukin 13)
- CXCR1 (C-X-C motif chemokine receptor 1)
- TGFB1 (transforming growth factor beta 1)
- CCL5 (C-C motif chemokine ligand 5)
- SLC25A16 (solute carrier family 25 member 16)
- IL4 (interleukin 4)
- MED28 (mediator complex subunit 28)
- FGF7 (fibroblast growth factor 7)
- NID1 (nidogen 1)
- CXCL8 (C-X-C motif chemokine ligand 8)
- KITLG (KIT ligand)
- CSF2 (colony stimulating factor 2)
- POSTN (periostin)
- HBEGF (heparin binding EGF like growth factor)
- CXCR3 (C-X-C motif chemokine receptor 3)
